Disease: Adenoma, Microcystic
Species: Homo sapiens
Database: DisGeNET, curated associations
UMLS: C0205648
Class: Neoplastic Process

Associated genes (36):
- CTNNB1 (catenin beta 1): score 0.31; CTD; 2 papers
- VHL (von Hippel-Lindau tumor suppressor): score 0.31; CTD; 1 papers
- ALOX5 (arachidonate 5-lipoxygenase): score 0.30; CTD; 1 papers
- APC (APC regulator of Wnt signaling pathway): score 0.30; CTD; 5 papers
- ATP1A1 (ATPase Na+/K+ transporting subunit alpha 1): score 0.30; CTD; 2 papers
- ATP2A3 (ATPase sarcoplasmic/endoplasmic reticulum Ca2+ transporting 3): score 0.30; CTD; 1 papers
- ATP2B3 (ATPase plasma membrane Ca2+ transporting 3): score 0.30; CTD; 1 papers
- BCL2 (BCL2 apoptosis regulator): score 0.30; CTD; 2 papers
- BCL2L1 (BCL2 like 1): score 0.30; CTD; 1 papers
- CACNA1D (calcium voltage-gated channel subunit alpha1 D): score 0.30; CTD; 2 papers
- CYP1B1 (cytochrome P450 family 1 subfamily B member 1): score 0.30; CTD; 1 papers
- GJA1 (gap junction protein alpha 1): score 0.30; CTD; 1 papers
- GJB1 (gap junction protein beta 1): score 0.30; CTD; 1 papers
- IGF1 (insulin like growth factor 1): score 0.30; CTD; 1 papers
- KCNJ5 (potassium inwardly rectifying channel subfamily J member 5): score 0.30; CTD; 2 papers
- KRAS (KRas proto-oncogene, GTPase): score 0.30; CTD; 4 papers
- MTRR (5-methyltetrahydrofolate-homocysteine methyltransferase reductase): score 0.30; CTD; 1 papers
- MUC2 (mucin 2, oligomeric mucus/gel-forming): score 0.30; CTD; 1 papers
- NF1 (neurofibromin 1): score 0.30; CTD; 1 papers
- PRL (prolactin): score 0.30; CTD; 2 papers
- PTMA (prothymosin alpha): score 0.30; CTD; 1 papers
- SELENOP (selenoprotein P): score 0.30; CTD; 1 papers
- SLC19A1 (solute carrier family 19 member 1): score 0.30; CTD; 1 papers
- TCN2 (transcobalamin 2): score 0.30; CTD; 1 papers
- TP53 (tumor protein p53): score 0.30; CTD; 1 papers
- TSHR (thyroid stimulating hormone receptor): score 0.30; CTD; 1 papers
- TXNRD1 (thioredoxin reductase 1): score 0.30; CTD; 1 papers
- AIP (AHR interacting HSP90 co-chaperone): score 0.30; CTD; 1 papers
- ABCG2 (ATP binding cassette subfamily G member 2 (JR blood group)): score 0.30; CTD; 1 papers
- SUZ12 (SUZ12 polycomb repressive complex 2 subunit): score 0.30; CTD; 1 papers
- AMACR (alpha-methylacyl-CoA racemase): score 0.30; CTD; 1 papers
- TRPM7 (transient receptor potential cation channel subfamily M member 7): score 0.30; CTD; 1 papers
- MIR144 (microRNA 144): score 0.30; CTD; 1 papers
- MIR345 (microRNA 345): score 0.30; CTD; 1 papers
- MIR425 (microRNA 425): score 0.30; CTD; 1 papers
- MIR497 (microRNA 497): score 0.30; CTD; 1 papers
